protein/peptide accumulation: abnormal (arsenite(3-))
Saccharomyces cerevisiae S288C, Saccharomyces Genome Database phenotype annotations

Parent terms: is a protein/peptide accumulation: abnormal

Genes whose perturbation gives this phenotype (9):
- CCT5 (chaperonin-containing T-complex subunit CCT5): conditional, classical genetics, permissive temperature (30°C), increase in the fraction of cells containing protein aggregates in the absence of stress, but simila PMID:37191881
- HSC82 (Hsp90 family chaperone HSC82): null, classical genetics, increase in the fraction of cells containing protein aggregates in the absence of stress, but simila PMID:37191881
- PAC10 (tubulin-binding prefolding complex subunit PAC10): null, classical genetics, increase in the fraction of cells containing protein aggregates during As(III) stress at the 3 and 5 PMID:37191881
- RKR1 (ubiquitin-protein ligase RKR1): null, classical genetics, increase in the fraction of cells containing protein aggregates from ~60% to ~100% 1 hour into As(II PMID:37191881
- RSP5 (NEDD4 family E3 ubiquitin-protein ligase): conditional, classical genetics, permissive temperature (30°C), increase in the fraction of cells containing protein aggregates during As(III) stress at the 3 and 5 PMID:37191881
- SSZ1 (ribosome-associated complex protein SSZ1): null, classical genetics, reduction in the fraction of cells containing protein aggregates during As(III) stress, based on red PMID:37191881
- UBR1 (E3 ubiquitin-protein ligase UBR1): null, classical genetics, fraction of cells containing protein aggregates during As(III) stress at the 5 hour time point is so PMID:37191881
- YKE2 (tubulin-binding prefolding complex subunit YKE2): null, classical genetics, increase in the fraction of cells containing protein aggregates during As(III) stress at the 3 and 5 PMID:37191881
- ZUO1 (zuotin): null, classical genetics, absence of cells containing protein aggregates during As(III) stress, based on a lack of Sis1p reloc PMID:37191881
